Organism: Homo sapiens
Source: Harmonizome
Protein domains predicted for gene products based on sequence similarity to known domain signatures

Stannin unstructured linker: SNN
Protohaem IX farnesyltransferase: COX10
Peptidase M23: LECT2
Phosphatidyl-N-methylethanolamine/N-methyltransferase: PEMT
Caldesmon: CALD1
Nucleolar, Nop52: RRP1, RRP1B
DnaJ homologue subfamily C member 10: DNAJC10
Probable methyltransferase TARBP1: TARBP1
Ornithine cyclodeaminase/mu-crystallin: CRYM
Ras guanyl-releasing protein 3: RASGRP3
Profilin-2: PFN2
Protein of unknown function DUF4547: SMCO1
Arrestin: ARR3, ARRB1, ARRB2, SAG
Protein of unknown function DUF4544: MAJIN
VASP tetramerisation: ENAH, EVL, VASP
Malonyl-CoA decarboxylase: MLYCD
Domain of unknown function DUF4470: DNAAF3
Calpain-9: CAPN9
Domain of unknown function DUF2012: EMC7
Adiponectin: ADIPOQ
Protein of unknown function DUF737: CHCHD3, CHCHD6
Domian of unknown function DUF4519: SMCO4
Peptidase M12B, ADAM-TS2: ADAMTS2
Casc1 domain: DNAI7
Protein of unknown function DUF4542: SPMAP1
Intraflagellar transport protein 74: IFT74
Menin: MEN1
NAD+ ADP-ribosyltransferase: PARP1
Makorin 3: MKRN3
Endonuclease V: ENDOV

Collection: InterPro Predicted Protein Domain Annotations
